# inward rectifier potassium channel complex

Organism: Bos taurus
Source: Gene Ontology annotations
Aspect: cellular component
Evidence codes: IEA electronic annotation

A protein complex which is capable of inward rectifier potassium channel activity.

Genes annotated directly: part of, IEA (4):
KCNH2, KCNJ3, KCNJ5, KCNJ9

Identifier: GO:1902937
Parent terms: is a voltage-gated potassium channel complex
Child terms with annotated genes: I(KACh) inward rectifier potassium channel complex (2)
